Gene set: protein import (GO:0017038)
Species: Danio rerio
Database: FishEnrichr library GO Biological Process 2018
Set type: genes annotated to a Gene Ontology biological process

Genes (29):
- nup133 (nucleoporin 133)
- nup153 (nucleoporin 153)
- heatr3 (HEAT repeat containing 3)
- nup85 (nucleoporin 85)
- nxt2 (nuclear transport factor 2-like export factor 2)
- nup155 (nucleoporin 155)
- nup188 (nucleoporin 188)
- pom121 (POM121 transmembrane nucleoporin)
- nup107 (nucleoporin 107)
- ran (RAN, member RAS oncogene family)
- si:ch73-182a11
- pttg1ipa (PTTG1 interacting protein a)
- nup93 (nucleoporin 93)
- nup88 (nucleoporin 88)
- hikeshi (heat shock protein nuclear import factor hikeshi)
- nup98 (nucleoporin 98 and 96 precursor)
- nutf2l (nuclear transport factor 2, like)
- pttg1ipb (PTTG1 interacting protein b)
- nup214 (nucleoporin 214)
- cse1l (chromosome segregation 1 like)
- ipo8 (importin 8)
- tnpo3 (transportin 3)
- ipo7 (importin 7)
- ipo13b (importin 13b)
- ipo11 (importin 11)
- ipo9 (importin 9)
- nutf2 (nuclear transport factor 2)
- nup62l (nucleoporin 62 like)
- fam53b (family with sequence similarity 53 member B)
